Organism: Caenorhabditis elegans
Source: Alliance of Genome Resources curated wild-type expression

Genes expressed here (2):
- lin-14 (Protein lin-14): (Nematoda Life Stage, immunohistochemistry) PMID:1916265; (Nematoda Life Stage, immunohistochemistry) PMID:2922060
- pal-1 (Homeobox protein pal-1): (Nematoda Life Stage, immunohistochemistry) PMID:11133155

Structure: Cpapaa
Embryonic cell of lineage Cpapaa fuses into embryonic large hypodermal syncytium hyp7.
Identifier: WBbt:0006231
Parent terms: is a embryonic cell; is a hyp7 precursor cell
